Gene list: GOBP_POSITIVE_REGULATION_OF_SIGNAL_TRANSDUCTION
Species: Mus musculus
Database: MSigDB 2026.2.Mm, GO biological process
Description: positive regulation of signal transduction
Exact source: GO:0009967

Members (1826):
3425401B19Rik, Aak1, Aars1, Abca7, Abhd17a, Abl1, Abl2, Abra, Ackr3, Acp3, Acta2, Actn4, Acvr1, Acvr1b, Acvr2a, Acvr2b, Acvrl1, Ada, Adam10, Adam17, Adam8, Adam9, Adamts20, Adamts3, Adcy10,
Adcy7, Adcyap1, Adcyap1r1, Adgra2, Adgrg1, Adgrv1, Adipoq, Adipor1, Adissp, Adnp, Adora1, Adora2a, Adora2b, Adora3, Adra1a, Adra1b, Adra2a, Adra2b, Adra2c, Adrb1, Adrb2, Adrb3, Adrm1, Adtrp, Afap1l2,
Afdn, Agap2, Ager, Ago1, Ago3, Agr2, Agrn, Agt, Agtr1a, Agtr2, Ajuba, Akap12, Akap13, Akap5, Akap6, Akt1, Akt2, Akt3, Aldh1a3, Alkal1, Alkal2, Alox12, Alox12b, Alox15, Alox8,
Alpk1, Ambra1, Amer1, Amh, Angpt1, Ank3, Ankrd1, Ankrd17, Ankrd42, Ankrd6, Ankrd66, Antxr1, Apaf1, Apela, Apoa1, Apoe, App, Appl2, Ar, Arf5, Arfgef1, Arhgap6, Arhgap8, Arhgef10, Arhgef15,
Arhgef3, Arhgef5, Ark2c, Arl6ip5, Armc9, Arrb1, Arrb2, Arrdc3, Ascl1, Aspm, Asxl1, Asxl2, Atat1, Atf3, Atf6, Atm, Atoh8, Atp2c1, Atp6ap1, Atp6ap2, Atp6v0a2, Atp6v0b, Atp6v0c, Atp6v0d1, Atp6v0e,
Atp6v1a, Atp6v1c1, Atp6v1c2, Atp6v1d, Atp6v1e1, Atp6v1f, Atp6v1g1, Atp6v1h, Atr, Atxn3, Aurkb, Auts2, Avpi1, Avpr1b, Avpr2, Axin1, Axl, Bad, Bag4, Baiap2, Bambi, Bank1, Bax, Bbc3, Bcap31,
Bcar3, Bcl10, Bcl2l11, Bcl2l14, Bclaf1, Bdnf, Becn1, Bid, Birc2, Birc5, Birc7, Bmal1, Bmf, Bmp10, Bmp2, Bmp2k, Bmp4, Bmp5, Bmp6, Bmp7, Bmper, Bmpr1a, Bmpr1b, Bmpr2, Bnip2,
Boc, Bok, Braf, Brcc3, Brcc3dc, Brd4, Btbd10, Btk, Btrc, Bub1, C1qbp, C1qtnf1, C1qtnf12, C1qtnf2, C1qtnf3, C1qtnf4, C3, C5ar1, Cacnb3, Calcr, Calm1, Calm2, Calm3, Calr, Camk2a,
Camk2b, Camk2d, Camta1, Caprin2, Car8, Card10, Card11, Card14, Card19, Card9, Carm1, Cartpt, Casp1, Casp2, Casp4, Casp7, Casp8, Casr, Cass4, Castor1, Cat, Cav1, Cav2, Cavin3, Cbl,
Ccar2, Ccbe1, Ccdc134, Ccdc22, Ccdc66, Ccdc88a, Ccdc88c, Ccl19, Ccl2, Ccl21a, Ccl21b, Ccl3, Ccl5, Ccn1, Ccn2, Ccn3, Ccn4, Ccnq, Ccr1, Ccr1l1, Ccr2, Ccr7, Cd14, Cd180, Cd19,
Cd226, Cd24a, Cd27, Cd28, Cd300ld3, Cd300lf, Cd36, Cd3e, Cd4, Cd40, Cd40lg, Cd44, Cd63, Cd74, Cd80, Cd81, Cd84, Cd86, Cd8a, Cdc42, Cdc73, Cdca8, Cdh13, Cdh2, Cdh3,
Cdh5, Cdk1, Cdk10, Cdk5r1, Cdk5rap3, Cdkl5, Cdkn1c, Cdkn2a, Cdkn2aip, Cdkn2b, Cdon, Ceacam1, Cflar, Chd5, Cherp, Chga, Chi3l1, Chp2, Chrna7, Chsy1, Chuk, Cib1, Cibar1, Cited2, Clec16a,
Clec4d, Clec4n, Clec7a, Clu, Cmtm3, Cmtm7, Cnot9, Cntf, Cntn2, Cntn6, Col1a1, Col3a1, Coro7, Cpap, Cpne1, Cracr2a, Cradd, Crb2, Crbn, Crebbp, Crebrf, Crh, Crhr1, Crhr2, Cripto,
Crk, Crkl, Crlf2, Crlf3, Csf1, Csf1r, Csf3, Csk, Csnk1a1, Csnk1d, Csnk1e, Csnk1g1, Csnk1g2, Csnk1g3, Csnk2a1, Csnk2b, Cspg4, Ctbp2, Ctdnep1, Cth, Ctnna1, Ctnnb1, Ctns, Ctsc, Ctsd,
Ctsh, Cul1, Cul3, Cux2, Cx3cl1, Cx3cr1, Cxcl12, Cxcl17, Cxcl5, Cxcr4, Cyba, Cyct, Cyfip1, Cyfip2, Cyld, Cyp1b1, Cyp27a1, Cyp27b1, Cysltr2, D130043K22Rik, Daam2, Dab2, Dab2ip, Dact1, Dag1,
Dapk3, Daxx, Dbn1, Dcc, Dcn, Ddah1, Ddit3, Ddr1, Ddr2, Ddrgk1, Ddx1, Ddx21, Ddx3x, Ddx5, Ddx60, Dedd2, Dennd2b, Depdc1b, Depdc5, Dgkd, Dgki, Dgkq, Dhh, Dhx15, Dhx33,
Dhx35, Dhx36, Dhx58, Disc1, Dixdc1, Dkk1, Dkk2, Dlg4, Dlg5, Dll1, Dll4, Dlx5, Dnajc27, Dock2, Dok4, Dok5, Dok7, Drd2, Drd3, Drd4, Dsc2, Dstyk, Dusp15, Dusp19, Dusp22,
Dvl1, Dvl2, Dvl3, Dync1li1, Dync2h1, Dynlt1b, Dyrk2, Ece1, Eda, Eda2r, Edar, Edaradd, Edn1, Edn2, Edn3, Ednra, Eef1e1, Efna1, Egf, Egfr, Ei24, Eif2a, Eif2ak2, Eif2ak3, Elapor2,
Emp2, Eng, Enho, Ep300, Epgn, Epha4, Epha8, Ephb2, Epn2, Epo, Epor, Erbb2, Erbb3, Erbb4, Erc1, Erfe, Ern1, Ern2, Erp29, Esm1, Esr1, Esr2, Evc, Exoc4, Extl3,
Ezh2, Ezr, F10, F11r, F2, F2r, F2rl1, F3, F7, Fabp5, Fadd, Faf1, Faim, Fam110c, Fam193a, Fam53b, Fam83b, Fas, Fasl, Fbh1, Fbxl15, Fbxw11, Fbxw7, Fcer1a, Fcer1g,
Fcgr2b, Fer, Fermt1, Fermt2, Ffar4, Fga, Fgb, Fgd2, Fgd4, Fgf1, Fgf10, Fgf15, Fgf16, Fgf17, Fgf18, Fgf2, Fgf20, Fgf21, Fgf22, Fgf23, Fgf3, Fgf4, Fgf5, Fgf6, Fgf7,
Fgf8, Fgf9, Fgfbp1, Fgfbp3, Fgfr1, Fgfr2, Fgfr3, Fgfr4, Fgg, Fgr, Fis1, Fkbp8, Flcn, Flna, Flot1, Flot2, Flt1, Flt4, Fn1, Fnip1, Fnip2, Fnta, Foxa1, Foxa2, Foxd1,
Foxp1, Fpr2, Fpr3, Frat1, Frmd6, Frmd7, Frs2, Fshr, Furin, Fxr1, Fyn, Fzd10, Fzd4, Fzd5, Fzd7, Fzd8, Fzd9, G0s2, Gab1, Gadd45a, Gadd45b, Gadd45g, Gapdh, Gapdhrt, Gapdhrt2,
Garem1, Gas1, Gas2l2, Gas6, Gas8, Gata3, Gata4, Gata5, Gata6, Gbp2, Gbp5, Gcg, Gcnt2, Gdf11, Gdf15, Gdf2, Gdf5, Gdf6, Gdf7, Gdi1, Gdnf, Gen1, Gfi1, Gfra2, Gfral,
Gh, Ghr, Ghrh, Ghrl, Ghsr, Gid8, Gip, Gipc1, Gkap1, Glce, Gli1, Glipr2, Glrx, Gm28040, Gm42742, Gm5849, Gnai2, Gnas, Golph3, Gorab, Got1, Gpbar1, Gpc3, Gpc5, Gper1,
Gpnmb, Gpr137, Gpr137b, Gpr137c, Gpr155, Gpr183, Gpr27, Gpr3, Gpr37, Gpr37l1, Gpr39, Gpr4, Gpr55, Gpr62, Gps2, Gpx1, Grb10, Grem1, Gria1, Gria2, Grin1, Grin2a, Grin2b, Grin2c, Grin2d,
Grip1, Grip2, Grk2, Grm1, Grm2, Grm4, Grm5, Grp, Gsdma3, Gsdme, Gsk3a, Gsk3b, Gskip, Gsn, Gsx2, Gucy1a1, Gucy1a2, Hand2, Hap1, Havcr2, Hax1, Hbegf, Hcls1, Hcrtr1, Hcst,
Hdac1, Hdac2, Hdac3, Hdac6, Herc6, Hes1, Hes5, Hexim1, Hfe, Hgf, Hhat, Hhex, Hic1, Hif1a, Hint1, Hip1, Hip1r, Hipk2, Hmgb1, Hmgcr, Hnf1a, Hpse, Hpx, Hras, Hsd11b2,
Hsf1, Hsp90ab1, Hsp90b1, Hspa1a, Hspa1b, Htr2a, Htr2b, Htr2c, Htr6, Htra2, Htt, Huwe1, Hyal2, Iapp, Icam1, Ide, Ifi35, Ifnb1, Ifng, Ifngr2, Ift172, Ift88, Igf1, Igf1r, Igf2,
Igfbp3, Igfbp4, Igfbp5, Igfbp6, Ighe, Ighm, Igsf11, Igtp, Ihh, Ikbkb, Ikbke, Ikbkg, Il10, Il10ra, Il10rb, Il11, Il12a, Il12b, Il12rb1, Il12rb2, Il17a, Il18, Il18r1, Il19, Il1a,
Il1b, Il1r1, Il1rap, Il1rn, Il20ra, Il23a, Il23r, Il3, Il33, Il34, Il5, Il6, Il6ra, Il6st, Il7, Il7r, Ilk, Inava, Inca1, Incenp, Ing2, Ing4, Ing5, Inhba, Inhbb,
Ins1, Ins2, Insl3, Insl5, Insr, Intu, Iqgap1, Iqgap3, Iqschfp, Irak1, Irak1bp1, Irak2, Irak3, Irak4, Irf3, Irf7, Irgm1, Irgm2, Irs1, Irs2, Irs3, Irs4, Isl1, Itga1, Itga5,
Itga8, Itgal, Itgav, Itgb1, Itgb1bp1, Itgb3, Itm2c, Itpkb, Itpripl1, Itsn1, Jag1, Jag2, Jak1, Jak2, Jak3, Jcad, Jmjd8, Jrk, Jun, Jund, Kank1, Kat2a, Kat5, Kcnk6, Kcnn4,
Kcp, Kdr, Kif3a, Kif7, Kiss1r, Kit, Kitl, Kl, Klb, Klf14, Klf2, Klhdc10, Klhl22, Klk14, Klk1b4, Klk5, Klk6, Kmt2d, Knl1, Kpna4, Kpnb1, Kras, Ksr1, Ksr2, L1cam,
Lama1, Lama2, Lamb1, Lamb2, Lamc1, Lamtor1, Lamtor2, Lamtor3, Lamtor4, Lamtor5, Lancl2, Laptm5, Lars1, Lat, Lats1, Lats2, Lbp, Lbx2, Lck, Lef1, Lep, Lepr, Lfng, Lgals9, Lgr4,
Lgr5, Lgr6, Lhcgr, Lif, Lilra5, Lims1, Lims2, Lin28a, Lipa, Litaf, Lmcd1, Lmnb1, Lmo3, Lmx1a, Loxl3, Lpar1, Lpar2, Lpar3, Lrch4, Lrg1, Lrp1, Lrp4, Lrrc19, Lrrfip1, Lrrfip2,
Lrrk1, Lrrk2, Lsm14a, Lta, Ltb, Ltbr, Ltf, Ltk, Lurap1, Lurap1l, Ly86, Ly96, Lyn, Lypd6, Macf1, Mad1l1, Mad2l1, Madd, Maged1, Magi3, Mal, Malt1, Maoa, Map2k1, Map2k3,
Map2k4, Map2k6, Map2k7, Map3k1, Map3k10, Map3k11, Map3k12, Map3k13, Map3k20, Map3k3, Map3k4, Map3k5, Map3k7, Map4k1, Map4k2, Map4k4, Mapk1, Mapk3, Mapk8, Mapk8ip1, Mapk8ip2, Mapk8ip3, Mapk9, Mapkap1, Mapkbp1,
Mapre2, Marchf5, Marcks, Marco, Mark4, Mas1, Mat2a, Mavs, Maz, Mbd2, Mbd5, Mbip, Mc1r, Mc5r, Mcf2l, Mcl1, Med1, Mef2c, Meis3, Men1, Mertk, Mesd, Mesp1, Met, Mfhas1,
Mfn2, Mfng, Mgat5, Mid1, Mid2, Mif, Mink1, Mios, Mir205, Mir494, Mllt3, Mlst8, Mmd2, Mmp12, Mmp2, Mmp8, Mmp9, Mn1, Mos, Mrap, Mrap2, Mrpl4, Msr1, Mst1r, Msx1,
Msx2, Mt3, Mtch2, Mtdh, Mtor, Mturn, Muc20, Mul1, Mup1, Mup11, Mup2, Mup3, Mup4, Mup5, Musk, Myc, Myd88, Mydgf, Myh9, Myo1f, Myoc, Myocd, Myom1, Myorg, Nacc2,
Nagk, Naip1, Naip2, Naip5, Naip6, Nampt, Ncam1, Nck1, Nck2, Nckap1l, Ncoa2, Ncoa3, Ncs1, Ndc80, Ndp, Ndrg4, Ndst1, Necab2, Nectin2, Nedd4, Negr1, Nek10, Nek4, Nek7, Nek9,
Nelfe, Nenf, Neo1, Nepro, Net1, Neto1, Neu3, Neurod2, Nf1, Nfam1, Nfat5, Nfatc4, Nfkb1, Ngf, Ngfr, Ngly1, Nherf1, Nid1, Ninj1, Nkd1, Nkx3-1, Nle1, Nlgn1, Nlgn2, Nlgn3,
Nlk, Nlrc5, Nlrp12, Nlrp3, Nlrp6, Nmi, Nmnat1, Nmt1, Nmur1, Nod1, Nod2, Nodal, Nos1, Notch1, Notch2, Nox1, Nox4, Npnt, Npr2, Nprl2, Nps, Npsr1, Nptn, Npy, Npy5r,
Nqo2, Nr1h3, Nr1h4, Nr2c1, Nr2c2, Nr3c1, Nr3c2, Nrarp, Nrdc, Nrg1, Nrk, Nrp1, Nrros, Nrxn1, Nsf, Ntf3, Ntrk1, Ntrk2, Ntrk3, Nts, Ntsr2, Nucks1, Numa1, Nup62, Nup93,
Nupr1, Oasl1, Ogt, Opa1, Oprk1, Oprm1, Or2at4, Or6a2, Osbpl8, Osm, Otub1, Otud5, Otud7b, P2rx4, P2rx7, P2ry1, P2ry12, P2ry6, Pafah1b1, Pak1, Pak2, Paqr3, Park7, Parp1, Parp14,
Parp9, Pawr, Pbld1, Pbld2, Pbxip1, Pcp4, Pcsk5, Pdcd10, Pdcd4, Pdcd5, Pdcd7, Pdcl, Pde5a, Pde6g, Pde6h, Pde8a, Pde8b, Pdgfa, Pdgfb, Pdgfc, Pdgfd, Pdgfra, Pdgfrb, Pdia3, Pdpk1,
Pea15a, Pebp1, Pecam1, Peg12, Peli1, Peli2, Peli3, Pelo, Phb1, Phb2, Phip, Phlpp1, Pias4, Pibf1, Picalm, Pih1d1, Pik3ap1, Pik3ca, Pik3cb, Pik3cg, Pik3r1, Pik3r5, Pik3r6, Pikfyve, Pim1,
Pim2, Pin1, Pin1rt1, Pink1, Pip4p1, Pja1, Pja2, Pkd2, Pla2g5, Pla2g6, Pla2r1, Plagl2, Plau, Plaur, Plcb1, Plcg2, Pld2, Plekha4, Plpp3, Plscr1, Plxnb1, Pmaip1, Pml, Poglut1, Pomc,
Por, Potefam3a, Ppard, Pparg, Ppia, Ppm1a, Ppm1b, Ppm1n, Ppp1ca, Ppp1r15a, Ppp1r8, Ppp2ca, Ppp2r1a, Ppp2r1b, Ppp2r3a, Ppp2r5b, Ppp2r5d, Ppp3ca, Ppp3cb, Ppp3cc, Ppp3r1, Ppp3r2, Ppp5c, Prag1, Prdm15,
Prdx2, Prdx3, Prkaa1, Prkaa2, Prkar1b, Prkca, Prkcb, Prkcd, Prkce, Prkch, Prkcz, Prkd1, Prkd2, Prkn, Prkra, Prl, Prl2a1, Prl2b1, Prl2c1, Prl2c2, Prl2c3, Prl2c5, Prl3b1, Prl3c1, Prl3d1,
Prl3d2, Prl4a1, Prl5a1, Prl6a1, Prl7a1, Prl7a2, Prl7b1, Prl7c1, Prl7d1, Prl8a6, Prl8a8, Prl8a9, Prlr, Prmt1, Prmt5, Prnp, Prok1, Pros1, Prox1, Prpf4b, Prr5, Prr5l, Prrx1, Prrx2, Prxl2c,
Psap, Psen1, Psen2, Psma6, Psmc3ip, Ptbp1, Pten, Ptgdr2, Ptger1, Ptger2, Ptger4, Ptgis, Pth, Ptk2, Ptk2b, Ptk7, Ptp4a3, Ptpn1, Ptpn11, Ptpn14, Ptpn2, Ptpn21, Ptpn22, Ptpn6, Ptprc,
Ptprj, Pum1, Pum2, Pycard, Rab29, Rab34, Rac1, Rack1, Rad9a, Raf1, Rala, Ralb, Ramp3, Rap1a, Rap1b, Rapgef1, Rapgef2, Rara, Rasd2, Rasgef1a, Rasgrf1, Rasgrp1, Rassf2, Rb1cc1, Rbck1,
Rbm47, Rbpj, Rbx1, Rc3h1, Rc3h2, Reck, Reg3a, Rela, Rell1, Rell2, Reln, Ret, Rfng, Rgl2, Rgs2, Rgs4, Rhbdf2, Rheb, Rhebl1, Rhoa, Rictor, Rims1, Rims2, Ripk1, Ripk2,
Ripk3, Rit2, Rln1, Rln3, Rnf111, Rnf115, Rnf13, Rnf146, Rnf152, Rnf167, Rnf183, Rnf185, Rnf220, Rnf31, Rnf39, Robo1, Robo2, Rock1, Rock2, Ror1, Ror2, Rpl11, Rpl23, Rpl26, Rpl37,
Rps12, Rps15, Rps20, Rps23rg1, Rps3, Rps6kb1, Rps7, Rptor, Rraga, Rragb, Rragc, Rragd, Rsad2, Rspo1, Rspo2, Rspo3, Rspo4, Rtkn2, Rtn4, Rtn4r, Runx3, Ruvbl1, Rwdd3, Rxra, Rxrb,
Ryk, S100a13, S100a4, S100a7l2, S100a8, S100a9, S100b, Sall1, Samtor, Sash1, Sav1, Sbno1, Scarb1, Scel, Schip1, Scimp, Sco1, Sct, Scube1, Scube2, Scube3, Sdcbp, Sec13, Seh1l, Selp,
Sema3e, Sema4c, Sema4d, Sema5a, Sema7a, Septin4, Serinc3, Serpina12, Serpinf2, Sesn2, Setd7, Sfn, Sfpq, Sfrp1, Sfrp2, Sfrp4, Sh2d1b1, Sh3glb1, Sh3rf1, Sh3rf2, Sh3rf3, Shank1, Shank3, Sharpin, Shc1,
Shh, Shisa5, Shkbp1, Shoc2, Shox2, Shq1, Siah1a, Siah1b, Siglec1, Sik3, Sirt1, Skil, Skor2, Skp2, Slamf1, Slc12a1, Slc15a3, Slc15a4, Slc19a1, Slc2a10, Slc2a4, Slc30a10, Slc35c2, Slc38a9, Slc39a10,
Slc39a14, Slc46a2, Slc8a2, Slc9a1, Slco3a1, Smad2, Smad3, Smad4, Smarca4, Smarcb1, Smcr8, Smo, Smoc2, Smpd3, Smurf1, Smurf2, Snw1, Snx5, Sod1, Sorbs1, Sorbs3, Sorl1, Sos1, Sos2, Sox11,
Sox2, Sox4, Sp1, Spag9, Spatc1l, Specc1l, Sphk1, Spi1, Spin1, Spin4, Spop, Sppl3, Spred1, Spred2, Spring1, Spry2, Srarp, Src, Srms, Srpx, Ssh1, Sstr4, Stambpl1, Stap1, Stard10,
Stat1, Stat3, Steap3, Sting1, Stk11, Stk19, Stk25, Stk3, Stk36, Stk39, Stk4, Stmp1, Stox1, Stra6, Stx1a, Stx1b, Styxl1, Sulf1, Sulf2, Syk, Synj2bp, Synpo2l, Taar1, Tab1, Tab2,
Tab3, Taf6, Taok1, Taok2, Taok3, Tasl, Tbc1d24, Tbk1, Tbl1xr1, Tbx1, Tbx20, Tcf7l2, Tcim, Tedc1, Tedc2, Tek, Terf2ip, Tert, Tespa1, Tff2, Tfrc, Tgfa, Tgfb1, Tgfb1i1, Tgfb2,
Tgfb3, Tgfbr1, Tgfbr2, Tgfbr3, Tgm2, Thap11, Thbs1, Thpo, Thra, Thrb, Tial1, Tiam1, Ticam1, Ticam2, Tifa, Tifab, Timp2, Tirap, Tlr1, Tlr2, Tlr3, Tlr4, Tlr6, Tlr7, Tlr8,
Tlr9, Tm2d1, Tm2d2, Tm2d3, Tm9sf5, Tmc8, Tmco3, Tmem100, Tmem108, Tmem132a, Tmem198, Tmem216, Tmem33, Tmem9, Tmod2, Tnf, Tnfaip8l3, Tnfrsf11a, Tnfrsf12a, Tnfrsf19, Tnfrsf1a, Tnfsf10, Tnfsf11, Tnfsf12, Tnfsf14,
Tnfsf15, Tnik, Tnip2, Tnks, Tnks2, Tns3, Tpbg, Tpd52l1, Tpr, Tradd, Traf1, Traf2, Traf3ip2, Traf4, Traf5, Traf6, Traf7, Trappc9, Trat1, Trem2, Treml4, Trim10, Trim12a, Trim12c, Trim13,
Trim15, Trim21, Trim25, Trim26, Trim3, Trim30a, Trim30b, Trim30c, Trim30d, Trim32, Trim38, Trim39, Trim41, Trim44, Trim5, Trim52, Trim55, Trim56, Trim6, Trim62, Trim65, Trim69, Trim8, Trip6, Trp53,
Trp53bp1, Trp53inp1, Trp63, Trp73, Trpm4, Trps1, Trpv1, Trpv4, Tsc1, Tsc2, Tsc22d1, Tslp, Tspan14, Tspan5, Tspyl5, Ttc21b, Ttc23, Tti1, Tubd1, Twsg1, Txk, Txn1, Txndc15, Tyk2, Tyro3,
Ubb, Ubd, Ube2b, Ube2i, Ube2k, Ube2n, Ube2o, Ube2v1, Ube3a, Ubr2, Ubr5, Uchl5, Ucn, Ulk3, Ulk4, Unc13a, Unc5b, Unc5cl, Usp1, Usp12, Usp15, Usp17le, Usp27x, Usp29, Usp32,
Usp34, Usp4, Usp46, Usp47, Usp50, Usp8, Usp9x, Uxt, Vangl2, Vav1, Vav2, Vav3, Vcp, Vdr, Vegfa, Vegfb, Vip, Vnn1, Vps35, Vsir, Vtn, Vwf, Wac, Wasf1, Wbp2,
Wdfy1, Wdr20, Wdr20rt, Wdr24, Wdr35, Wdr48, Wdr59, Wls, Wnk1, Wnk2, Wnt1, Wnt10b, Wnt16, Wnt3, Wnt3a, Wnt4, Wnt5a, Wnt5b, Wnt7a, Wnt7b, Wnt9a, Wwc1, Wwox, Xbp1, Xiap,
Xrcc3, Yap1, Ywhab, Ywhae, Ywhag, Zap70, Zbed3, Zbp1, Zbtb7b, Zc3h12a, Zc3h3, Zc3hav1, Zcchc3, Zdhhc1, Zdhhc3, Zdhhc5, Zdhhc9, Zeb2, Zfp385a, Zfp423, Zfp622, Zmiz1, Znhit1, Znrf1, Zranb1,
Zswim2
